Organism: Homo sapiens
Source: DisGeNET, all sources
Class: Congenital Abnormality

Score 0.1 to 0.3 (42):
BMPR1B, FOXL2, COX7B, CYB5A, CYP11B1, CYP17A1, DUSP6, ESR1, FGF8, FGFR1, GNRH1, GNRHR, HCCS, IRF6, ANOS1, KISS1, TAC3, TACR3, CLPP, FGF17, BMP15, HS6ST1, LARS2, NSMF, ERAL1,
DHH, NIN, WNT4, NDUFB11, CHD7, WDR11, MRPS22, NUP107, PROK2, STRA6, DCAF17, SPRY4, KISS1R, PROKR2, B3GLCT, FIGLA, SOHLH1

Score below 0.1, mostly text-mined (1):
- BRD2 (bromodomain containing 2)

Disease: Infantile uterus
UMLS: C0266399
